Organism: Arabidopsis thaliana
Source: miEAA, miRBase Seed family mature

microRNAs (1):
ath-miR163

microRNA set: UGAAGAG
